# single-stranded telomeric DNA binding

Organism: Schizosaccharomyces pombe
Source: Gene Ontology annotations
Aspect: molecular function
Evidence codes: EXP inferred from experiment; IBA biological aspect of ancestor; IDA direct assay; IEA electronic annotation; ISO sequence orthology

Binding to single-stranded telomere-associated DNA.

Genes annotated directly (7):
- tsn1 (translin): enables, IDA PMID:16043634
- stn1 (telomere cap complex subunit Stn1): enables, ISO
- pot1 (shelterin complex subunit Pot1): enables, IDA PMID:12463756; EXP PMID:14614509; IEA
- rad50 (DNA repair protein Rad50): enables, IBA
- ssb1 (DNA replication factor A subunit Ssb1): enables, EXP PMID:22354040; IBA
- ten1 (telomere cap complex subunit Ten1): enables, IEA
- est1 (telomerase regulator Est1): enables, ISO

Complexes and other annotated entities (1):
- CST complex: enables, IDA PMID:29774234

Identifier: GO:0043047
Synonyms: telomeric ssDNA binding
Parent terms: is a telomeric repeat DNA binding; is a sequence-specific single stranded DNA binding
Child terms with annotated genes: G-rich strand telomeric DNA binding (1)
